Organism: Homo sapiens
Source: GTRD 20.06 (part 2 of 2)
Method: at least one ChIP-seq meta-cluster of the factor in the promoter, -1000 to +100 bp from the transcription start site

Bound genes, continued:
FSCN2, ADAP2, ACSF2, SNRPD1, NATD1, TMEM94, ENSG00000253603, ZNF829, ENSG00000233720, MIA2-AS1, AC010547.2, ANKRD13B, IRX3, BCAN-AS2, SETD1A, AC134312.6, SEMA6D, AC008686.1, TSC22D1, IL1RAPL2, PDE7A, SOX2-OT, ENSG00000259319, ATF4, ENSG00000273432,
KLHDC9, ZNF276, ENSG00000229498, STEAP1, LOC124900275, MIR3928, KAT14, RCC2-AS1, EPHA3, OGFR, ATP13A4, AC114803.1, MEIS3, LINC01132, MTRF1, ENDOV, NR2F1-AS1, METTL18, TMEM184C, MAPK7, WDR31, RPS18, GOLGA3, PPIL2, GTF3C5,
EOLA1-DT, ARL14EP, ENSG00000198948, DAPK2, TFDP1, ERCC1, FTO, RAD52, AC004908.2, LRRC73, ENSG00000251550, DRC2, ENSG00000256035, RN7SKP175, ARHGEF1, METRNL, UNC119, FPGT-TNNI3K, DDX11L10, PFDN4, KLC4, SPHK1, MAPK8IP3, CARD14, FKBPL,
PTPRE, ENSG00000186448, SLC12A4, DDX47, SRBD1, PTPRD-AS1, CDK11B, ATP6V1B1-AS1, AL445490.1, SNORD15A, ZNF710, SFMBT2, CHCHD5, GTF2IP12, RWDD1, PCLAF, TMTC4, PTPRD, SLC27A5, ITFG2-AS1, GPR37, ENSG00000279140, SELENBP1, ENSG00000260170, CISTR,
ZMAT3, RBIS, IGLV2-33, SREBF2, CARD8-AS1, AL353732.1, ENSG00000280331, S100A2, CAMSAP2, ZNF517, AC133106.1, SLC25A5-AS1, CSTPP1, MRPS31, ADAR, FBXO5, STIM1, ENSG00000232983, CREB3, WDR45B, GTF3C3, ZNF609, CNTNAP2, EHD1, ENSG00000237980,
ITGA8, GPATCH4, ENSG00000229582, TBP, NBPF11, FAM107B, SPATA20, GRIK4, MIR548AL, AGFG1, MDC1, ATXN7L1, IGLV1-44, PKMYT1, VANGL1, FKBP4, CSRNP2, SIX3, MIR4512, MADD, RFC2, C21orf58, ATXN2-AS, RGS9, LOC101927702,
TSPAN6, EMC4, PANK2, ENSG00000260342, TNRC6C, CHFR, RBPMS-AS1, KLHL22, ZCWPW2, CNPPD1, FIRRM, POLR1A, GET4, HMGB1, CDIPTOSP, EWSR1, PEMT, MIR4530, NCAPD2, MCM10, AC007405.3, STAU1, MIR4727, CUX1, POLR3C,
CCL27, C5, DAO, IFTAP, APCDD1L, CPSF1, ENSG00000258325, ZNF394, ENSG00000232599, FADS3, CCDC171, MBD6, MRPL21, ARF3, KAT2B, ENSG00000213904, ZMYM5, DDX3P2, ARMH1, GTPBP8, VCL, BLOC1S2, DSCAM-AS1, NECAP2, SAAL1,
FHAD1, ADNP, C10orf143, MIR5093, THEM4, ANKLE2, CD47, Z95114.4, PALS1, RALA, DDIT4, TCF7L2, UBE2B, UROS, ADGRE5, PGM2L1, ENSG00000267952, C19orf73, AC005972.1, HAS2, ENSG00000271099, ZNF302, CEBPA, C5orf63, BCCIP,
MUS81, GNS, SNTG1, LINC01508, AC100835.1, CCDC149, COL1A1, ZC3H18, ELL, ETV3, RREB1, PCNX3, TBC1D19, AADAT, SLCO3A1, POR, AC125494.1, AC145285.6, IFI27L2, GNAQ, SSRP1, TMEM74B, LY6E, CLCF1, SPDL1,
NSUN4, VPS37C, USP8, PCP4, DTX4, ENSG00000260233, EEF1A1P23, TUBGCP3, FBRSL1, HMGXB3, NOL7, MRPS12, PRKCSH, MTBP, DUSP22, PPP6R1, SRRM2-AS1, PDXP-DT, WDFY3, ARHGAP1, HSPBP1, AL357127.1, S100A1, NUDCD3, CCL3-AS1,
TP53INP1, SPIN3, RER1, GBA1, ENSG00000250705, NDUFAF1, ARB2A, RAB5A, GIN1, SNHG20, UTP3, TRBV14, SIAH2, UBA2, SPRYD7, PHF3, STX3, ENSG00000254732, GNAS, BCL2L2-PABPN1, YY1, TRIM46, STMP1, BCL2L2, ENSG00000139323,
IRAG1-AS1, RNU1-38P, HOXB5, PKN3, RNPEP, LINC01569, RNFT2, PRAME-AS, SLC39A10, CCAR2, COMMD2, NRP1, ATN1, PGK1, ETHE1, PLA2G4D, MBTPS2, ELOVL1, GORASP1, ZBTB20, TMBIM4, NDUFAB1, TOMM22, ENSG00000260209, RNF215,
RPS9, PINX1, ZNRD2, CD300LG, SZRD1, RUNDC3A, IFFO2, KRTDAP, TEX53, DNAJC19, LOC105372988, BECN1, FOXK2, GNL3L, BDKRB1, DUS2, DPP9, MED12L, ERVK3-1, ING2-DT, C1orf105, TRMO, AC254633.1, HDAC8, RPL11,
JAGN1, TFAP4, LINGO1, PSMC3IP, TTC13, TNNT2, ENSG00000280365, PSMD6, HPS5, ENSG00000246560, LARP1, ENSG00000253320, ENSG00000249898, GABPB1, ENSG00000269954, CA13, CLCNKB, UNC5B, NRCAM, DUSP11, SRGAP2C, SLC6A6, MAP3K9-DT, KYAT1, GPBP1L1,
ALCAM, PSMA6, ENSG00000271857, ZFPL1, PRORSD1P, HCFC2, CSNK1G3, ARMC8, RC3H1, CPAP, ZNF185, MARCHF4, ZNF282, ENSG00000124593, VPS51, CFAP410, TENM4, TRDMT1, TSSK3, EIF2B3, CBLN3, ZNF594-DT, ENTREP3, BMF, BBS1,
CARF, HECTD1, NBPF12, CCDC88B, NME1-NME2, VPS13D, ENSG00000257681, GMEB2, ENSG00000264545, ENSG00000225046, BRINP3, ENSG00000267980, ENSG00000256028, CFL1, FUT8, BTF3L4, NUP214, HTR5A, RASAL1, GLCCI1, FIBP, VIM, PPP3R1, PDE4D, KIF22,
SUMO1, ANKRD44, ENSG00000230955, HECTD4, ENSG00000271040, RALGAPB, MIR152, ENSG00000145391, AJUBA, SH3GL1, ENSG00000233860, AC008572.1, AL355001.2, GPRC5B, TAOK2, SNRPD2, R3HCC1, FOXA1, AKAP17A, SCN4B, TOX4, MVB12A, PARP3, PPID, POLR2C,
ZMYM2, ENSG00000258665, MRPL42, PSTK, H4C11, MRPL12, AP002815.1, LINC02454, FAR2-AS1, CENPP, ENSG00000238166, GIPC2, SCN2B, SAMD4A, RABEP2, ZFC3H1, ZBTB7A, NOLC1, CADM2, SP2, PAX8-AS1, RPS17, CATSPERG, CSNK1D, SELENOM,
CASKIN2, FAM66B, SMG6, VGLL4, KCNIP3, PAK4, LINC00667, NDUFV1-DT, ZNF638, ENSG00000231703, CLUL1, IL17RD, LMBR1, DNAJB13, ACAD10, ADCK5, MAPKAPK3, ZNF107, KLHL20, WDR5, PIEZO1, RC3H1-DT, TMEM44, COL27A1, ZNF385C,
ITGAE, CARHSP1-DT, ATF6, ONECUT1, ENSG00000248515, RNF123, TMEM18, TTLL6, RNU6-826P, ENDOG, TOB1-AS1, LCORL, UST, PIR, ZNF668, FBRS, NEXMIF, SDHA, BCKDHA, RBM17, NDP-AS1, TOR1A, DPH7, ST7-AS1, RFC1,
SKIDA1, CDC37L1, MNAT1, NME2, PDZD8, DENR, RN7SL736P, TMEM238L, OLFML3, CHTF18, RABGAP1, DNAJC24, PLEKHG6, JAK2, CYP4V2, DYNC2I2, ARPC2, ENSG00000273106, MIPEP, SIDT2, TCF25, TP53BP1, AC004803.1, GLRA1, ENSG00000232903,
SNX19, AC245014.1, NACC1, MRPL44, RPL9, ID2, TFB2M, BFAR, TMEM101, GABPA, RNA5SP146, ZNF785, ENSG00000269590, PARN, AC011445.2, ENSG00000267335, SLC35E1, DOC2A, C1QBP, DHX33, TLE1-DT, AATBC, VTA1, NR2C2, DHX34,
RUMY1, COL6A4P1, PCDHB3, PABIR2, KHDRBS3, PLTP, RUSC1, RNF213-AS1, TOLLIP, ENSG00000183674, ZFAND2A-DT, SREK1IP1, EXOSC5, SYNCRIP, RNF220, IGLV6-57, PRSS48, MON1B, PPP4R2, NRXN2, PPP3CB-AS1, TAP1, FRS2, C12orf76, USP34,
TFAP2A, ZNF280C, YBEY, CNEP1R1, USP35, CHAD, GOLM2, NEDD4L, AL137856.1, CDC123, EFCAB11, HCN1, UQCRB-AS1, LOC105369167, AHDC1, MAN1B1, TIGD6, SPATA12, NSG2, ST7-OT4, BNIP1, ITGB1-DT, SLC12A9, ZFP1, ENSG00000262099,
ERG, HCFC1, NOS2P3, OR1X1P, SACK1D, PIK3R3, HOOK2, AC009961.1, UBE2O, GPR143, NEU3, CNTN2, TUFM, NPW, CCNT1, RBM25, ZFAS1, SDK2, TMEM266, MIR194-2HG, SHMT1, CADM4, ENSG00000273596, FGD4, EPHB6,
NUDT16-DT, ENSG00000215838, TMEM18-DT, ATP5PF, DAZAP1, TNPO2, UBE4B, CHD3, ZNRF2, TMEM167B, SURF1, PARP6, MDH1, CDS2, PAM, CALHM6, RPS19, SMAGP, FANCM, TOP3A, DUSP5, PRRC2A, AC007601.2, RPUSD1, PPP2CA,
TOR1AIP1, AC092279.1, GRK6, PET117, FAAP20, CCM2, SLC30A5, RSBN1, PPP3CB, RPL37, CDK5RAP2, ENSG00000262879, FBXO11, KPNB1-DT, GRIFIN, CCDC86, CGRRF1, ZNF670, ENKD1, ANKRD17, ERCC6L2, CNOT12, AGK-DT, TUBB8P1, SLAIN1,
ODAD2, SVIL, UNC13A, NPTX1, WDR24, ITGA10, ACADL, BRD7, SAMD15, LINC01168, ENSG00000238221, REV1, SSBP2, CHMP4A, ABCB9, PDRG1, POU2F1, NLN, TRAF3IP2-AS1, GPR137, ENSG00000244879, HROB, EEFSEC, PRKRIP1, CCDC22,
PPP1R18, UTP4, ENSG00000279794, CNOT8, ENSG00000188002, RAP2A, AP001267.4, VWA8-AS1, PHC1, MACROH2A2, ENSG00000237265, MIR100HG, ZNF384, DPY19L3, SEC31A, HSPA8, MAPK9-DT, ZFP36, KCTD21, CASP9, MTFR2, PRKD1, ENSG00000224886, DALRD3, GRN,
SCRN1, PHTF2, ENSG00000249673, ZNF570, ENSG00000196605, RNA5S12, ARAP1, FUCA1, NPLOC4, NOP2, SUPT5H, PHC3, STXBP3, CDC25B, PUM3, PARS2, PFKM, CANX, GSE1, ANKRD17-DT, RNF146, ENSG00000233509, MRPL48, MPLKIP, ENSG00000226659,
ENSG00000233255, LAMTOR5-AS1, DGUOK, STAT6, CCS, PNRC1-DT, XPNPEP1, AGAP1-IT1, SEMA3B, C6orf136, RBBP9, KLK11, SMUG1, TTC23L, AK9, AL442128.2, FBXO22, IQCK, ZNF767P, BRF2, DHRS13, RHOC, RPL29, EID2, ENSG00000173366,
SCARNA16, MED4, ENSG00000268107, CAPN14, LINC02800, RFX1, FLT3LG, COXFA4L3, MYO15B, INKA1, AC073314.1, POLDIP2, TRMT61A, MYL5, DNAJA4, GALNT4, RNF182, TBC1D4, CEP85, GLUD1P2, ZNF213, IFI27L1, COX7C, CDC37L1-DT, ZPBP,
PRKCE, NMT1, CLBA1, TIMMDC1, ENSG00000260774, NOC4L, EIF3J-DT, AC125613.1, GALNT10, MAIP1, AGGF1, CCBE1, MEG3, MEMO1, TCF12, LAMC1, EFHB, POLR3A, RPSAP31, AP3M2, DCUN1D5, RPL5, CDKN2C, LINC01600, H2AJ,
ZCCHC2, GOLGA7B, FARP1, ENSG00000255872, AC103724.3, ZFAND3-DT, RNF141, FMC1, TSSK6, SHANK1, TMEM164, AL591222.1, SRGAP2, UIMC1, CCDC87, TMED7-TICAM2, CTR9, ENSG00000272869, PRSS16, COQ10A, MCM3AP, SLCO2A1, CHRAC1, RPL36A-HNRNPH2, SEC24A,
CHCT1, MPND, ENSG00000272259, PHRF1, HNRNPH2, WAPL, TXNDC5, ZSCAN26, RAB6B, PPIP5K2, PGAM1, MRPL20, ACTL6A, IL20, MYO9A, PODNL1, MLPH, ENSG00000242507, EOLA2, BCYRN1, TMEM198, STEAP4, PROSER2-AS1, ZFAND6, SCRT1,
KDM1A, NCBP2, GRIN2C, WDR89, SMG1, FAM222B, NUS1, USP15, KLHL26, ENSG00000272081, ANKRD40, LINC01978, ENSG00000280734, CDC14B, TRPS1, ENSG00000280177, FBXO34, LINC00466, LINC00957, ENSG00000239969, ENSG00000269961, CYP2E1, UBB, AANAT, FKBP8,
GPNMB, GATM, YTHDF1, DPCD, SNRNP27, HIPK1, RBM14-RBM4, CFAP418, ZNF410, KHNYN, GRPEL2, SMIM5, DPM3, ARFIP2, NUBP2, AC067930.1, C1orf52, HRH2, CDR2, MRPL39, EBNA1BP2, BANP, LINC01003, IRX5, RBKS,
GINS3, EMG1-1, SLC16A3, COX6A1, SSTR3, MFNG, NDOR1, KHDC1, STX18-AS1, WDR62, LOXL1-AS1, ABCC12, KIF3B, ENSG00000237419, LACTB, CCDC85A, DUSP6, DKC1, LIMCH1, SERTAD3-AS1, MBTPS1, LMTK2, INHA, AGK, JUND,
HSD17B14, PLK3, DYNC2I1, MAN1A1, LOC124900473, PAXBP1, ZNF226, AL627171.1, ENSG00000279708, SETD6, CLK1, GLOD5, ENSG00000228917, MAGOH, IL6R, ZC3HC1, COMMD5, UNKL-AS1, ENSG00000224032, TRIP4, DYNLL2, TRAV39, OXR1, CFAP298, CEP120,
TGS1, KRR1, RNF138, GLT8D1, ZNF251, OPTN, CHMP1A, CDH24, EME2, AL512380.2, AC008735.2, WDR11, ADPRM, ATXN2, ESR2, CSPP1, KLHL32, VMA12, AC021016.3, AMOTL1, BTBD6, DR1, ZNF670-ZNF695, RPL36A, AC079305.1,
ZNF594, SUGCT, ENSG00000272677, ZC3H3, MDGA1, FGFR1, AP5M1, PIKFYVE, TBC1D16, YWHAE, ENSG00000223349, FLJ33534, USHBP1, TRABD2B, RASAL2, PRKCA, ENSG00000276784, SNORD104, RNF167, PPP1R16A, SNORD54, RAB2A, CRLF2, SELENOOLP, TSR2,
DENND4A, RGP1, TEX9, RNU6-197P, IGBP1, SMIM26, GALNT11, ENSG00000120341, NELL2, SLC36A3, METTL6, GLCE, MTF2, POC1B-GALNT4, CRTAM, SPNS1, ENSG00000260735, CEP41, GPRIN1, HMGA1, NPAT, ENSG00000267512, DHX38, RNU1-8P, MSI2,
MSH2, ENSG00000247324, GSTO2, MAEL, NSFL1C, ZNF335, AL031665.2, MIR4692, ZBTB11-AS1, TARS2, OBSL1, ABCC3, IGHMBP2, SLC38A10, NEK6, DAXX, CTNNA1-AS1, SNORA17A, CHMP2A, LRWD1, YWHAG, E2F5, BATF3, UQCC3, SH3BGR,
DLST, BMI1, LINC00853, ALMS1, CHD8, ZNF414, ATPAF2, MRPL54, PLCG1, UBE2Q2P1, AC084018.2, NAV1, AMD1, RAB11A, FAM13B, GUCD1, PIGC, KCNIP2, CHST12, GRB10, CABLES2, BRD3OS, TMEM167B-DT, BABAM2, KXD1,
ZNF791, C6orf89, LHFPL5, SLC8A2, UGGT1, FUS, RPL26, C1QL4, FAM21EP, TTL, SRSF4, MRM2, CFAP36, YWHAB, ARSG, MKRN2, ABI2, PIBF1, TBPL1, HDGFL2, MIR548AW, EHD3, PCBP1, DGCR8, TKT,
RNVU1-15, ANKS6, AC112220.2, AGA, PITPNM1, UBE3D, ENSG00000258668, ENSG00000270673, GRAMD1A, FOXP4-AS1, CSNK1G2, FOSL2, RHPN1, SRSF9, NIFK, IMPA1, ENSG00000249540, TUBB, ZNF268, ENSG00000179082, B4GALT7, MTG1, SPACA6, MAP2K4P1, HDHD5,
ARHGEF16, HAPLN4, PRPF40A, CEACAM5, TRAPPC12, LARGE2, DNMT3A, SLF1, SOCS3, ZNF841, DNAJB4, TMEM35B, LINC00933, MED20, LCA5L, FBXO36, FANCI, MTUS2, SYNGAP1, FLVCR2, ENSG00000256030, AHSA2P, ENSG00000279306, MIF, WIPI1,
AP000944.1, ING2, PHLDB1, RNU6ATAC, EGFR, PSMD7, C17orf58, EIF1AX, FREY1, ENSG00000125695, ENSG00000259943, ENSG00000257767, GLG1, SMAP1, ASNS, ENSG00000196826, SBDSP1, ENSG00000278773, AC010198.1, HNRNPH3, RABIF, DTNA, ERC1, MXI1, INTS4,
PBX2, AMN1, DCP1B, CACNA2D4, FOXK1, ZMPSTE24, IDH1, DOP1A, PAWRP1, BCL11B, MAN1B1-DT, BCKDK, POLR2J, UBE3B, FMNL3, ENSG00000231920, E2F8, ENSG00000275559, LOC124900217, MRPS11, LBHD1, C1orf167, PIGP, DYNLL2-DT, ENSG00000228274,
COTL1, ATP2B4, MID1IP1, GLIPR1L1, CST9, RAP2C-AS1, ENSG00000219329, SCAF8, USP30, ENSG00000267001, SEMA4D, TCF3, NSMF, DCXR-DT, NXT2, BHLHE40-AS1, TDG, ARHGAP24, CD274, AL392046.1, IQGAP1, PRPF38B, CCNJL, DPF1, CPN2,
SUPT7L, ADGRL1, ERH, RPS7, CYP1B1-AS1, ZNF579, SNHG17, LINC02733, PRPS2, DCAF12, ZNF839, KANK1, GLUD1P3, AP003064.1, ADAMTSL5, AC015853.2, DDX55, GAD1, NEMP2, SMAD2, TBC1D20, ALG11, COX19, CHIC1, STXBP5L,
YIPF1, RTTN, BEND6, ENSG00000281311, CDC50A, AFMID, AC078909.1, ENSG00000213228, HARS2, YLPM1, IBA57-DT, THEM6, OFD1, TMEM272, DDX19A, MIDN, R3HDM2-DT, STARD13, ITPRID2, GPR63, ENSG00000248275, CARD8, ACY3, FLNA, ENSG00000245468,
ADGRV1, ZNF213-AS1, SAE1, ENSG00000232412, TXNDC12, MRPS15, CBX3, CUL3, KCNJ11, WDR46, TSLIG2, IRF9, AL034428.1, KIFC1, OSBPL10, RIPOR3, AKAP7, SFXN2, ENSG00000215478, LSG1, RAB2B, TAF10, AL139288.1, ADAMTS7, POLR3E,
VWA8, AP001412.1, FGD5-AS1, ENSG00000253549, NIPSNAP2, GATA6-AS1, CHD9NB, TPI1, PRAME, FTCD, ABHD1, HPDL, SENP3, ARHGEF5, DIRC3, ENSG00000250299, CARHSP1, NOL12, RPL38, ENSG00000196295, DMAC2, PTGFRN, AC243967.3, NKAPP1, RUNX2,
ENSG00000273249, ATP6V1G2, CHKA, LHX2, ZDHHC24, ATF7-NPFF, SRRM2, VRTN, MIR4672, AC100791.2, RPS27, SF3A3, ENSG00000235354, STAG1-DT, NOL9, CBX4, PDZD9, PKNOX1, PPP6R2, TSPAN13, STRADB, ENSG00000267750, SPTB, CBX6, BRSK1,
PCDHB7, ADGRD1, ARHGAP32, LMNA, VPS18, ORMDL1, HDDC2, RAPGEF6, AC084018.1, ACAD11, RBSN, CORO1B, SRXN1, CSNK1A1, MET, DPH3, ZC3H4, AP3S2, ENSG00000154874, FIS1, RNU11, PPP1R21, MSL2, XRN1, FBXO24,
ENPP3, P2RY6, MLLT3, PSMG4, DET1, RHOBTB3, CALM2, APBB2, TRIM2, ENSG00000120709, DEPDC5, VCP, ZNF202, ARV1, ZDHHC7, SARM1, AC142472.1, PDZD7, TET1, POLR1HASP, RNF44, AC006483.2, NUDT5, BAZ2A, TAMM41,
MGLL, NORAD, TRAV18, MCAT, HS3ST1, CPT1C, ZBTB18, SNX15, RC3H2, TSPEAR-AS1, EFHD1, DLGAP4, SGO2, RASSF2, SH3BP1, SNHG7, ZNF778, NAIF1, AC005618.1, EPB41L4B, APMAP, ENSG00000176933, TMEM67, OTUD7B, AC008278.1,
CIPC, SLC52A3, GLIPR1L2, SLC2A4, ENSG00000248993, ENSG00000260420, UBXN2B, APEH, RN7SL444P, ATM, TSPAN10, OSGIN1, SLC7A2-IT1, LINC01609, MANF, ENSG00000280530, POMT1, MTA1, MOSPD1, FZD1, ENSG00000217801, MAP6D1, TLE5, CAMK2N1, LRP12,
GNPNAT1, ENSG00000248101, STAT3, LRATD2, API5, ATMIN, CCDC47, AC004584.1, TTC21B, TSKU-AS1, PPP1R1A, LOC124904522, YTHDF2, EEF1AKMT2, MRPL15, PCSK7, LINC03013, PIGO, CCSER1, ZC3HAV1, UBFD1, LOC100507250, ENSG00000231207, RELT, ENSG00000271888,
CITED1, ELOVL6, CCDC136, UGP2, DUSP8, AP1S3, CLPTM1L, BCRP2, AP2A1, AL117190.2, CA8, ENSG00000144455, PPP1R13B-DT, GRIP2, SLC39A8, DBP, DAG1, PER1, KCND3, AHCYL2, NR2C2AP, CCNL1, AMOTL2, EPS15L1, DPY19L1,
H1-9P, H2AC21, VGF, PTRHD1, PCDH8, TMEM82, FAM114A2, CIDECP1, LRRC58, GOLGA8B, PEX12, LTBP4, TSHZ2, EPS15, POGZ, MTFR1L, SERINC2, ARPC3, OTULIN, SNX10-AS1, CCNI2, TNS2, METRN, CDK18, INTS14,
SNHG25, MIR3180-5, DNM2, AAR2, SPAG8, BCAS3, REPS1, RMDN1, FAF2, KPNB1, SWSAP1, UBR5, ZNF391, CAGE1, KMT2C, ZNF490, CCDC88C, MARCHF7, SHISA5, EIF4E2, TGFB3, DYRK1B, SLC37A4, HPS4, CIDEB,
FBXL9P, HDGF, FSD1L, TRMT5, LINC00484, VPS13B-DT, ENSG00000274269, TMTC2, STT3B, AF213884.3, SCN1A, SLC14A2, PSIP1, CXXC4, MC1R, ADAMTS14, WIZ, ATXN3, RPL18, TXNL4B, ARID1B, ERI1, UBE2J2, PRRC2C, ENSG00000226239,
EXOC3L1, RAB10, TYW5, NFE2L2, VAMP4, ENSG00000245694, FGF7, B9D1, AAK1, DICER1-AS1, NR1H2, AL360012.1, TOB1, TMEM114, COLGALT1, TIMM10, FKBP14, HAUS7, PLEC, TEX55, HEATR6, MOV10, MUL1, CRYBG1, CLDN7,
MTHFD2L, ANKRD16, MEF2C, ITGA5, ABCA11P, FRAT1, BAK1, MGAT5, DAB2, BCL9, MIR1470, ZC3H10, UMPS, ENSG00000229334, NCBP3, AC108134.2, SNORA50C, CD22, CT45A1, JDP2, THOC5, ADAP1, NTAN1, ADGRG7, ZDHHC22,
NKAPD1, CCDC42, PRSS27, SPHK2, ZDHHC6, ENSG00000265342, NDUFAF6, SSH1, SDHAP3, PDLIM7, ENSG00000270177, MYBL1, GIGYF2, ENSG00000253582, POU3F2, CLN6, TMEM25, SQSTM1, KSR2, AC026191.1, WASHC2A, PUM2, VIPAS39, TRAPPC2, PAX9,
SIN3A, TPM3, MED23, EIF3G, AC000035.1, ENSG00000224467, COX7A2, ATP8B1-AS1, MRPL58, CHRNE, SRSF1, NUP54, LINC01140, SYCP2, ARHGAP10, PPP2R5C, DNMT3B, HOXC13, IGFL4, NCSTN, GNA13, MOK, ENSG00000258539, MCM5, CFAP298-TCP10L,
DAP3, ENSG00000270761, CELF4, EP300-AS1, TOB2, GNE, ZBTB26, AC040914.1, PPP4R3A, TXNL1, MARK3, SPRY3, RASGRF1, PRMT7, FYRD1, RBL1, GUSBP1, GIT1, ZNF23, EXOC8, MBD1, NBDY, MST1, ZNF445, DIS3,
PDK1, Metazoa_SRP, ENSG00000273259, MFGE8, C1R, C3orf38, CFAP57, COPS2, IP6K2, ZFTRAF1, B4GAT1, LOC124903629, MTERF4, PYCR3, FXYD5, EIF4A3, MTF1, RCAN3, SNX2, IQUB, ENSG00000223768, PSMD3, TCTN3, TSEN54, EBAG9,
KBTBD4, PPARD, HNRNPUL1, TRMT1L, LRRC4C, DEFB123, USP34-DT, ZSCAN16, TRIO, RPL36, SYTL3, RPL37A, SEC1P, CEP68, AC011815.1, TMEM132B, ARSJ, ENSG00000263453, WDR6, ENSG00000271253, AL139420.2, RAD23B, FAM168A, LINC01970, OSGEPL1,
CXXC1, CTNNB1, SLC25A39, PRDM6, RASSF5, CCNC, DICER1, CSTF1, SYN3, ENSG00000111850, ENSG00000230124, ENSG00000228144, KIAA1958, SHB, RN7SL784P, SF1, ENSG00000279174, CCDC14, PRSS8, SRCIN1, TP53, RAPGEF3, AC004156.1, ENSG00000257800, ENSG00000253695,
MRPS34, SLF2, ZFAND5, COLEC11, IDNK, AC009097.4, NUF2, DDX42, AC091271.1, TTC8, PPP1R1C, SSBP1, HPSE, MFSD11, BCAR1, EMSY-DT, RANBP9, GLA, DDX27, GID4, THAP6, RAB33B, DPP8, ABCA15P, SEMA4B,
GFM2, MAPK1IP1L, MPPE1, AC008667.3, CNOT6, RTN2, AC005786.2, ENSG00000255606, TMED8, ZBBX, ZBTB25, PXYLP1, ZNF146, PARL, PSG4, FO704657.1, RPS15A, GDF11, WDPCP, RPUSD2, DSTYK, ZNF473, SNORD115-3, CHMP5, TSKU,
ZZZ3, RTEL1-TNFRSF6B, AC112236.2, RRP15, SLC25A11, PTMA, PRR5, CDC16, SRCAP, FCHO1, USP32, KIAA1671, CWC25, AZGP1P1, SNX8, PAFAH1B1, TTC14-DT, CACNB3, MEF2C-AS1, HDAC5, VWA5B2, ENSG00000271938, ENSG00000266302, AQP6, LINC01409,
FAM167A, BLOC1S6, AC135048.3, TTC5, RPL22, IQANK1, ENSG00000141858, PATZ1, OLFM1, CEP135, MIR3663, ARF1, TTC14, ENSG00000278013, UBE2L5, FAM225A, INIP, PLCB4, NOTCH2, FXR1, ENSG00000260285, HSPB1, TNS1, FAM50B, ZIC2,
LOC101929488, ENSG00000251161, CCDC57, MPP2, TXNIP, RPLP2, ZBTB35, RAB40C, ENSG00000223725, RPL18AP4, DLX3, ANKRD36, B3GALT9, SPCS1, SLC35H1, LINC02749, ENSG00000271119, RRN3, LMF1, NSA2, RPS26, ATP8B2, ARRDC2, SNRPB2, GPHRA,
LSS, ADAM15, C1orf220, ALDH3B2, PPP1R13L, ABHD13, PPP1R9A, ENSG00000253633, PREP, RNU6-288P, TRBV20-1, CGN, TUBA1A, SLC33A1, AC027801.3, ADAM17, Z97653.1, ODR4, HIP1R, VPS8, AC098614.1, NUP107, C9orf163, SLC19A1, TSG101,
AL133346.1, ELAC2, ALOX12B, ENSG00000105889, ENSG00000225506, ZNF524, ENSG00000216621, USPL1, H4C2, SULF2, UQCC6, YJU2, ENSG00000257433, RAB1A, PUS7L, SPRING1, BIRC3, DTD1, CTDSP1, KDM3A, DNAJC25, MRPL24, ADSS1, B3GAT3, THUMPD3,
SOX13, RNF126, PRKAR1A, HDAC7, ENSG00000274915, AC022154.1, RB1CC1, RIMOC1, DHRS4-AS1, C18orf54, MAGI1, U2AF2, THG1L, AC139530.1, PGAP1, CPEB4, COG3, DIAPH1, AC103925.1, RARA, PDCD6IP, LAMC2, DCTN1, POP4, SNRNP200,
NDUFA12, AFG2B, ZNF284, KIFC2, PCP4L1, JPX, ENSG00000267881, ENSG00000213888, RIPK2, ZNF837, RBPMS, ZSCAN25, ENSG00000225969, POLR3B, AL392083.1, VPS13B, AC010223.1, ARMC12, DDX51, ENSG00000248821, ENSG00000231547, ENSG00000182621, FRA10AC1, TMEM53, PRPF18,
CASP8, CDKL4, FYN, FBXL19, SEMA6C, PPFIA3, JARID2, SFR1, GGA3, FAR2P3, SPATA6L, STK3, CYTH2, CKAP2, UBE4A, LINC02522, KNL1, RPS19BP1, ENSG00000283563, STARD3NL, HBP1, CPSF4, MED14, SCAND1, C2CD2L,
EIF4B, MRPL27, ZFP3-DT, RAMP3, PHF12, RPL10A, CES3, SETD1B, EEF1A1, SMAP2, PCNT, CELSR1, AC092171.4, SCN1B, MIATNB, SNX30, DGKA, AC012073.1, CIAPIN1, SECISBP2L, ZNF682, ZNF7, SLITRK4, DEF8, TSFM,
MIR4650-1, ENSG00000273472, PRLH, ECE2, MIR3189, KDM5C, CCDC12, AP1G1, VAT1L, TRMT10A, ENSG00000186854, PIGO-AS1, DNAJC6, PCED1A, PLCH1, IDH1-AS1, NAT16, MARCHF6, LRRFIP2, MTMR9, SCTR-AS1, RNF25, ZBTB17, UBE2L3, LPCAT4,
CLN8, MIR4638, TBC1D13, PCYT1A, CALM3, MAP7-AS1, NFKBIL1, SERTAD3, RRM1, NOP16, MRPL3, USP36, ENSG00000228432, ENSG00000259692, PUS10, MAP3K11, SLC25A5, GFPT2, RTEL1, TRIM52, STAG2, UNC13D, MIR378A, WAPL-DT, ENSG00000272645,
TMEM242, RABAC1, CDK4, MECP2, MIR6825, PRR3, CHCHD2, GSTZ1, ARID4A, LOC124904769, LOC124904154, SFN, YY1AP1, ZSCAN32, PPIH, FZD9, ASGR1, CIC, EXO1, SHOX2, IGFBP3, TNRC18, AL358933.1, DPY19L4, HOMER1,
IGLV9-49, BRPF1, PREX1, ENSG00000267140, CFL1P1, CPD, WDHD1, YDJC, ZNF575, MATN4, HDDC3, RGPD8, ALG10, DNAJB12, AP001363.2, MORN1, ENSG00000262660, USP38, CCDC28A, SEZ6, ENSG00000249494, TSTD3, TSPAN32, SUGT1, ENSG00000272192,
ENSG00000230185, PARP8, PPIG, CAPS2, ENSG00000258101, ASCC1, KIAA0319, NEBL, PDS5A, NSD1, UBC, ANKRD11, GPR17, CPSF3, GPRC5A, SGCE, LOX, WDR55, ZNF557, AC068418.1, XRCC5, DLG4, MEIS2, STX1A, EFEMP1,
CSNK1G1, UCKL1, OCIAD1, WDR11-DT, EIF2S1, EIF3D, DCTN5, CCNB1, MFN1, CDKL3, USP43, WNT2B, EIF1AD, OSER1, IFT56, ZNF174, HEATR5A, CHRM1-AS1, ATP5MC2, MAD1L1, PDCD5, PIK3R1, SEC13, AL157904.1, LOC107985020,
JPT1, NBPF19, ZNF18, UGGT2, EME1, ARHGAP40, LOC124902860, ZFYVE1, SNRPE, NUMA1, FBLL1, STK32B, TSC22D3, EIF6, CDK7, SBDS, ZNF180, BCDIN3D, LGR6, ARRDC4, VRK3, DRG2, SLC27A1, MAPK9, RAF1,
DCDC1, PDE7B-AS1, GGA1, TMEM170A, COX6CP7, MAP2K3, MRM1, MAPK14, RALGAPA1, ENSG00000273015, UQCRB, KATNBL1, NME1, ANXA2, RNVU1-28, H2AZ1, LINC02366, PAPLN, GTF2H1, FSTL5, GSTCD, CASZ1, ENSG00000237298, PSMD7-DT, PPM1N,
DNAJC21, CHD2, SAMD14, STAG1, SAMD10, LINC01750, MIR5708, MBD5, RGL3, AP001107.5, PLBD2, C1QL1, MCIDAS, PHF23, LETMD1, ZNF148, LOC101929756, PLEKHH1, CLINT1, MTIF2, ZNF561, WWP1, AC132872.3, VPS28, TPTE2-AS1,
IGLV1-47, ENSG00000272853, RXYLT1, XIAP, HMGA2, TSSC4, GLP2R, GFM1, KIRREL3, PIK3R5, CNIH2, YTHDF3, BPTF, HYCC2, LINC01558, DUS1L, SCARNA2, GGPS1, AMN1-AS1, ACBD4, TXNRD2, AQR, ZNF564, ATP6V0A1, PTK2B,
CCNE1, RGS19, WWC3, ENSG00000272994, IBA57, STK10, CRKL, TRMT1, ZNF555, BYSL, IPO4, ZSCAN9, PPP2R3B, MAGED2, NCBP2AS2, PPA1, MNT, LTN1, CFAP69, CTNNA1, DPY19L3-DT, NCOA6, TEX14, PIDD1, TRAPPC6B,
FHIP2B, COPZ2, HDHD3, FCHSD2, BRWD3, RGS6, MED18, MISP, ENSG00000260352, FLJ38576, ZNF674-AS1, EXOC3, ILDR1, TPR, ISG20L2, MAST1, NACC2, BAHCC1, RABGGTA, RP9, AC005614.1, MIR6068, LINC02356, SPINT1, SURF2,
IPO9, ZBTB40, SLC60A1, ENSG00000283299, ACSM1, NFKB2, INO80B-WBP1, ITGB1BP1, RUFY4, TK1, HPX, PHAX, ATOH8, TM6SF1, RETREG2, ZNF396, ENTPD1-AS1, ENSG00000245526, INTS12, C10orf88, HOXA6, RNU6-370P, SH2B1, PEX14, FRMD5,
TCEA2, RASGRP2, TEFM, NOG, LINC02253, GLYATL1-AS1, ATXN2L, SF3A2, KHDRBS1, GEMIN2, KPNA1, PPIA, PDCD7, ENSG00000254973, AC118755.2, XPO1, NEMP2-DT, SEC23A, LRRC8A, NFIB, PABIR3, ENSG00000223745, CENPO, PTPN4, ISY1-RAB43,
GORASP2, TMA16, NUP188, RASAL2-AS1, PDE4A, ENSG00000225760, RPN1, DSCAML1, AC027644.3, MIR22HG, PTPDC1, CLIC4, DNAJC25-GNG10, MTNAP1, PDZD11, NUMBL, DIP2B, AL035427.1, ENSG00000246250, SMCR8, ZKSCAN1, HSP90AA1, LINC02093, VCF1, AC233992.1,
PFKP, PPIB, TSC1, GPR199P, EFCAB7, ZBTB45, SLC35E2B, NUBP1, BET1L, EGR2, PLGRKT, MTERF1, ANTXR1, ATP1A1, ZNF133, LRRC59, MTTP, MZF1, ABHD17C, TDP2, THAP9, LOC124902280, ENSG00000278922, COX6B1, HIPK1-AS1,
SNRPA1-DT

Factor: ZNF444 (zinc finger protein 444)
